Organism: Mus musculus
Source: CellMarker 2.0
Tissue: Ventral posterior hypothalamus (VPH)
Condition: normal

Marker genes (1):
- Rgs5 (regulator of G-protein signaling 5): experiment (PMID 33119507)

Cell type: Pericyte, Ventral posterior hypothalamus (VPH)
Cell Ontology: CL:0000669
Papers: Cellular taxonomy and spatial organization of the murine ventral posterior hypothalamus. eLife 2020 (PMID 33119507)
